apyrase activity
Saccharomyces cerevisiae S288C, Gene Ontology annotations

Catalysis of the reaction: a ribonucleoside 5'-triphosphate + 2 H2O = a ribonucleoside 5'-phosphate + 2 phosphate. This reaction consists of two distinct successive phosphate-releasing steps, with NDPs as intermediates. Apyrases are active against both di- and triphosphate nucleotides (NDPs and NTPs) and hydrolyze NTPs to nucleotide monophosphates (NMPs).

Identifier: GO:0004050
Parent terms: is a pyrophosphatase activity
Aspect: molecular function
Evidence codes: IEA electronic annotation

Genes annotated directly (1):
- YND1 (apyrase): enables, IEA
